Organism: Bos taurus
Source: Gene Ontology annotations
Aspect: biological process
Evidence codes: IEA electronic annotation

Genes annotated directly (1):
- CNTNAP1 (contactin associated protein 1): involved in, IEA

Further genes annotated to more specific terms (1):
- TMEM150C (transmembrane protein 150C)

GO term: neuromuscular process controlling posture
Any process in which an organism voluntarily modulates its posture, the alignment of its anatomical parts.
Identifier: GO:0050884
Synonyms: regulation of posture
Parent terms: is a neuromuscular process
Child terms with annotated genes: proprioception (1)
